ABpra
Caenorhabditis elegans, Alliance of Genome Resources curated wild-type expression

embryonic cell

Identifier: WBbt:0006581
Parent terms: is a embryonic cell

Genes expressed here (21):
- hlh-29 (BHLH domain-containing protein): (Nematoda Life Stage, in situ reporter) PMID:15935776
- hlh-25 (Helix-loop-helix protein 25): (Nematoda Life Stage, in situ reporter) PMID:15935776
- plp-1 (Transcriptional activator plp-1): (Nematoda Life Stage, immunohistochemistry) PMID:19084000
- mom-2 (Protein mom-2): (14-cell embryo Ce, RNA in situ) PMID:28049659
- hlh-26 (Helix-loop-helix protein 26): (Nematoda Life Stage, in situ reporter) PMID:15935776
- ref-1 (Regulator of fusion ref-1): (Nematoda Life Stage, in situ reporter) PMID:15935776
- sdz-33 (F-box associated domain-containing protein sdz-33): (Nematoda Life Stage, in situ reporter) PMID:15581881
- inx-3 (Innexin-3): (Nematoda Life Stage, immunohistochemistry) PMID:12679112
- hlh-27 (BHLH domain-containing protein): (Nematoda Life Stage, in situ reporter) PMID:15935776
- nhr-2 (Nuclear hormone receptor family member nhr-2): (Nematoda Life Stage, immunohistochemistry) PMID:9133437
- mrg-1 (Mortality factor related protein 1): (Nematoda Life Stage, immunohistochemistry) PMID:17215300
- ngn-1 (Helix-loop-helix protein ngn-1): (Nematoda Life Stage, in situ reporter) PMID:32273286
- wee-1.1 (Membrane-associated tyrosine- and threonine-specific cdc2-inhibitory kinase wee-1.1): (Nematoda Life Stage, RNA in situ) PMID:10209262; (Nematoda Life Stage, in situ reporter) PMID:25181289
- sdz-4 (F-box domain-containing protein): (Nematoda Life Stage, in situ reporter) PMID:15581881
- sdz-36 (SKN-1 Dependent Zygotic transcript): (Nematoda Life Stage, in situ reporter) PMID:15581881
- glp-1 (glp-1/Notch intracellular domain): (Nematoda Life Stage, immunohistochemistry) PMID:8168128
- scc-1 (Sister chromatid cohesion protein 1): (Nematoda Life Stage, immunohistochemistry) PMID:12808038
- ceh-13 (Homeobox protein ceh-13): (Nematoda Life Stage, in situ reporter) PMID:11820809
- ten-1 (EGF-like domain-containing protein;Teneurin-1;Tox-GHH domain-containing protein): (Nematoda Life Stage, in situ reporter) PMID:15936327
- mes-3 (Polycomb protein mes-3): (Nematoda Life Stage, immunohistochemistry) PMID:11729149
- sun-1 (Sun domain-containing protein 1): (Nematoda Life Stage, immunohistochemistry) PMID:15100407
